competitive fitness: normal (part 4 of 4)
Candida albicans SC5314, Candida Genome Database phenotype annotations

The ability of a mutant strain to grow or survive under conditions of direct competition with wild type or other mutants.

Genes whose perturbation gives this phenotype, continued:
- PEX13: null, homozygous diploid, competitive growth, growth in BALB/c mouse host, R\I score is the median log2(R/I) value representing abundance of the mutant in recovered pool relat PMID:20543849
- PEX4: null, homozygous diploid, competitive growth, growth in BALB/c mouse host, R\I score is the median log2(R/I) value representing abundance of the mutant in recovered pool relat PMID:20543849
- PEX8: null, homozygous diploid, competitive growth, growth in BALB/c mouse host, R\I score is the median log2(R/I) value representing abundance of the mutant in recovered pool relat PMID:20543849
- PGA10: null, homozygous diploid, competitive growth, growth in BALB/c mouse host, R\I score is the median log2(R/I) value representing abundance of the mutant in recovered pool relat PMID:20543849
- PGA13: null, homozygous diploid, competitive growth, growth in BALB/c mouse host, R\I score is the median log2(R/I) value representing abundance of the mutant in recovered pool relat PMID:20543849
- PGA18: null, homozygous diploid, competitive growth, growth in BALB/c mouse host, R\I score is the median log2(R/I) value representing abundance of the mutant in recovered pool relat PMID:20543849
- PGA4 (1,3-beta-glucanosyltransferase): null, homozygous diploid, competitive growth, growth in BALB/c mouse host, R\I score is the median log2(R/I) value representing abundance of the mutant in recovered pool relat PMID:20543849
- PGA45: null, homozygous diploid, competitive growth, growth in BALB/c mouse host, R\I score is the median log2(R/I) value representing abundance of the mutant in recovered pool relat PMID:20543849
- PGA49: null, homozygous diploid, competitive growth, growth in BALB/c mouse host, R\I score is the median log2(R/I) value representing abundance of the mutant in recovered pool relat PMID:20543849
- PGA5: null, homozygous diploid, competitive growth, growth in BALB/c mouse host, R\I score is the median log2(R/I) value representing abundance of the mutant in recovered pool relat PMID:20543849
- PGA55 (Pga55p): null, homozygous diploid, competitive growth, growth in BALB/c mouse host, R\I score is the median log2(R/I) value representing abundance of the mutant in recovered pool relat PMID:20543849
- PGA6: null, homozygous diploid, competitive growth, growth in BALB/c mouse host, R\I score is the median log2(R/I) value representing abundance of the mutant in recovered pool relat PMID:20543849
- PGA60 (Pga60p): null, homozygous diploid, competitive growth, growth in BALB/c mouse host, R\I score is the median log2(R/I) value representing abundance of the mutant in recovered pool relat PMID:20543849
- PGA7: null, homozygous diploid, competitive growth, growth in BALB/c mouse host, R\I score is the median log2(R/I) value representing abundance of the mutant in recovered pool relat PMID:20543849
- PHO100: null, homozygous diploid, competitive growth, growth in BALB/c mouse host, R\I score is the median log2(R/I) value representing abundance of the mutant in recovered pool relat PMID:20543849
- PHO15: null, homozygous diploid, competitive growth, growth in BALB/c mouse host, R\I score is the median log2(R/I) value representing abundance of the mutant in recovered pool relat PMID:20543849
- PHO81: null, homozygous diploid, competitive growth, growth in BALB/c mouse host, R\I score is the median log2(R/I) value representing abundance of the mutant in recovered pool relat PMID:20543849
- PIKALPHA: null, homozygous diploid, competitive growth, growth in BALB/c mouse host, R\I score is the median log2(R/I) value representing abundance of the mutant in recovered pool relat PMID:20543849
- PIN4: null, homozygous diploid, competitive growth, growth in BALB/c mouse host, R\I score is the median log2(R/I) value representing abundance of the mutant in recovered pool relat PMID:20543849
- PIR1: null, homozygous diploid, competitive growth, growth in BALB/c mouse host, R\I score is the median log2(R/I) value representing abundance of the mutant in recovered pool relat PMID:20543849
- PKH1: null, homozygous diploid, competitive growth, growth in BALB/c mouse host, R\I score is the median log2(R/I) value representing abundance of the mutant in recovered pool relat PMID:20543849
- POX18: null, homozygous diploid, competitive growth, growth in BALB/c mouse host, R\I score is the median log2(R/I) value representing abundance of the mutant in recovered pool relat PMID:20543849
- PRA1: null, homozygous diploid, competitive growth, growth in BALB/c mouse host, R\I score is the median log2(R/I) value representing abundance of the mutant in recovered pool relat PMID:20543849
- PRC2: null, homozygous diploid, competitive growth, growth in BALB/c mouse host, R\I score is the median log2(R/I) value representing abundance of the mutant in recovered pool relat PMID:20543849
- PRK1 (serine/threonine protein kinase): null, homozygous diploid, competitive growth, growth in BALB/c mouse host, R\I score is the median log2(R/I) value representing abundance of the mutant in recovered pool relat PMID:20543849
- PRM1: null, homozygous diploid, competitive growth, growth in BALB/c mouse host, R\I score is the median log2(R/I) value representing abundance of the mutant in recovered pool relat PMID:20543849
- PRN1: null, homozygous diploid, competitive growth, growth in BALB/c mouse host, R\I score is the median log2(R/I) value representing abundance of the mutant in recovered pool relat PMID:20543849
- PRN2: null, homozygous diploid, competitive growth, growth in BALB/c mouse host, R\I score is the median log2(R/I) value representing abundance of the mutant in recovered pool relat PMID:20543849
- PRN4: null, homozygous diploid, competitive growth, growth in BALB/c mouse host, R\I score is the median log2(R/I) value representing abundance of the mutant in recovered pool relat PMID:20543849
- PRR2: null, homozygous diploid, competitive growth, growth in BALB/c mouse host, R\I score is the median log2(R/I) value representing abundance of the mutant in recovered pool relat PMID:20543849
- PRY1 (Pry1p): null, homozygous diploid, competitive growth, growth in BALB/c mouse host, R\I score is the median log2(R/I) value representing abundance of the mutant in recovered pool relat PMID:20543849
- PST3: null, homozygous diploid, competitive growth, growth in BALB/c mouse host, R\I score is the median log2(R/I) value representing abundance of the mutant in recovered pool relat PMID:20543849
- PTC2: null, homozygous diploid, competitive growth, growth in BALB/c mouse host, R\I score is the median log2(R/I) value representing abundance of the mutant in recovered pool relat PMID:20543849
- PTC5: null, homozygous diploid, competitive growth, growth in BALB/c mouse host, R\I score is the median log2(R/I) value representing abundance of the mutant in recovered pool relat PMID:20543849
- PTC7: null, homozygous diploid, competitive growth, growth in BALB/c mouse host, R\I score is the median log2(R/I) value representing abundance of the mutant in recovered pool relat PMID:20543849
- PTP1: null, homozygous diploid, competitive growth, growth in BALB/c mouse host, R\I score is the median log2(R/I) value representing abundance of the mutant in recovered pool relat PMID:20543849
- PTP3: null, homozygous diploid, competitive growth, growth in BALB/c mouse host, R\I score is the median log2(R/I) value representing abundance of the mutant in recovered pool relat PMID:20543849
- RAD18: null, homozygous diploid, competitive growth, growth in BALB/c mouse host, R\I score is the median log2(R/I) value representing abundance of the mutant in recovered pool relat PMID:20543849
- RAD32: null, homozygous diploid, competitive growth, growth in BALB/c mouse host, R\I score is the median log2(R/I) value representing abundance of the mutant in recovered pool relat PMID:20543849
- RAS1: null, homozygous diploid, competitive growth, growth in BALB/c mouse host, R\I score is the median log2(R/I) value representing abundance of the mutant in recovered pool relat PMID:20543849
- RAV2: null, homozygous diploid, competitive growth, growth in BALB/c mouse host, R\I score is the median log2(R/I) value representing abundance of the mutant in recovered pool relat PMID:20543849
- RAX1: null, homozygous diploid, competitive growth, growth in BALB/c mouse host, R\I score is the median log2(R/I) value representing abundance of the mutant in recovered pool relat PMID:20543849
- RAX2: null, homozygous diploid, competitive growth, growth in BALB/c mouse host, R\I score is the median log2(R/I) value representing abundance of the mutant in recovered pool relat PMID:20543849
- RBE1: null, homozygous diploid, competitive growth, growth in BALB/c mouse host, R\I score is the median log2(R/I) value representing abundance of the mutant in recovered pool relat PMID:20543849
- RBR3: null, homozygous diploid, competitive growth, growth in BALB/c mouse host, R\I score is the median log2(R/I) value representing abundance of the mutant in recovered pool relat PMID:20543849
- RBT5: null, homozygous diploid, competitive growth, growth in BALB/c mouse host, R\I score is the median log2(R/I) value representing abundance of the mutant in recovered pool relat PMID:20543849
- RCE1: null, homozygous diploid, competitive growth, growth in BALB/c mouse host, R\I score is the median log2(R/I) value representing abundance of the mutant in recovered pool relat PMID:20543849
- RCY1: null, homozygous diploid, competitive growth, growth in BALB/c mouse host, R\I score is the median log2(R/I) value representing abundance of the mutant in recovered pool relat PMID:20543849
- RDI1: null, homozygous diploid, competitive growth, growth in BALB/c mouse host, R\I score is the median log2(R/I) value representing abundance of the mutant in recovered pool relat PMID:20543849
- REV1: null, homozygous diploid, competitive growth, growth in BALB/c mouse host, R\I score is the median log2(R/I) value representing abundance of the mutant in recovered pool relat PMID:20543849
- RGD1 (Rgd1p): null, homozygous diploid, competitive growth, growth in BALB/c mouse host, R\I score is the median log2(R/I) value representing abundance of the mutant in recovered pool relat PMID:20543849
- RGS2: null, homozygous diploid, competitive growth, growth in BALB/c mouse host, R\I score is the median log2(R/I) value representing abundance of the mutant in recovered pool relat PMID:20543849
- RHO3: null, homozygous diploid, competitive growth, growth in BALB/c mouse host, R\I score is the median log2(R/I) value representing abundance of the mutant in recovered pool relat PMID:20543849
- RIM101: null, homozygous diploid, competitive growth, growth in BALB/c mouse host, R\I score is the median log2(R/I) value representing abundance of the mutant in recovered pool relat PMID:20543849
- RTK1: null, homozygous diploid, competitive growth, growth in BALB/c mouse host, R\I score is the median log2(R/I) value representing abundance of the mutant in recovered pool relat PMID:20543849
- SAC7: null, homozygous diploid, competitive growth, growth in BALB/c mouse host, R\I score is the median log2(R/I) value representing abundance of the mutant in recovered pool relat PMID:20543849
- SAP1: null, homozygous diploid, competitive growth, growth in BALB/c mouse host, R\I score is the median log2(R/I) value representing abundance of the mutant in recovered pool relat PMID:20543849
- SAP10 (aspartyl protease SAP10): null, homozygous diploid, competitive growth, growth in BALB/c mouse host, R\I score is the median log2(R/I) value representing abundance of the mutant in recovered pool relat PMID:20543849
- SAP3: null, homozygous diploid, competitive growth, growth in BALB/c mouse host, R\I score is the median log2(R/I) value representing abundance of the mutant in recovered pool relat PMID:20543849
- SAP5: null, homozygous diploid, competitive growth, growth in BALB/c mouse host, R\I score is the median log2(R/I) value representing abundance of the mutant in recovered pool relat PMID:20543849
- SAP6: null, homozygous diploid, competitive growth, growth in BALB/c mouse host, R\I score is the median log2(R/I) value representing abundance of the mutant in recovered pool relat PMID:20543849
- SAP7: null, homozygous diploid, competitive growth, growth in BALB/c mouse host, R\I score is the median log2(R/I) value representing abundance of the mutant in recovered pool relat PMID:20543849
- SAP8 (Sap8p): null, homozygous diploid, competitive growth, growth in BALB/c mouse host, R\I score is the median log2(R/I) value representing abundance of the mutant in recovered pool relat PMID:20543849
- SAP9: null, homozygous diploid, competitive growth, growth in BALB/c mouse host, R\I score is the median log2(R/I) value representing abundance of the mutant in recovered pool relat PMID:20543849
- SAP98: null, homozygous diploid, competitive growth, growth in BALB/c mouse host, R\I score is the median log2(R/I) value representing abundance of the mutant in recovered pool relat PMID:20543849
- SCW4: null, homozygous diploid, competitive growth, growth in BALB/c mouse host, R\I score is the median log2(R/I) value representing abundance of the mutant in recovered pool relat PMID:20543849
- SDD3: null, homozygous diploid, competitive growth, growth in BALB/c mouse host, R\I score is the median log2(R/I) value representing abundance of the mutant in recovered pool relat PMID:20543849
- SEP7: null, homozygous diploid, competitive growth, growth in BALB/c mouse host, R\I score is the median log2(R/I) value representing abundance of the mutant in recovered pool relat PMID:20543849
- SET3: null, homozygous diploid, competitive growth, growth in BALB/c mouse host, R\I score is the median log2(R/I) value representing abundance of the mutant in recovered pool relat PMID:20543849
- SET6: null, homozygous diploid, competitive growth, growth in BALB/c mouse host, R\I score is the median log2(R/I) value representing abundance of the mutant in recovered pool relat PMID:20543849
- SFU1: null, homozygous diploid, competitive growth, growth in BALB/c mouse host, R\I score is the median log2(R/I) value representing abundance of the mutant in recovered pool relat PMID:20543849
- SGT1: null, homozygous diploid, competitive growth, growth in BALB/c mouse host, R\I score is the median log2(R/I) value representing abundance of the mutant in recovered pool relat PMID:20543849
- SIT4: null, homozygous diploid, competitive growth, growth in BALB/c mouse host, R\I score is the median log2(R/I) value representing abundance of the mutant in recovered pool relat PMID:20543849
- SIZ1: null, homozygous diploid, competitive growth, growth in BALB/c mouse host, R\I score is the median log2(R/I) value representing abundance of the mutant in recovered pool relat PMID:20543849
- SKN2: null, homozygous diploid, competitive growth, growth in BALB/c mouse host, R\I score is the median log2(R/I) value representing abundance of the mutant in recovered pool relat PMID:20543849
- SLD1: null, homozygous diploid, competitive growth, growth in BALB/c mouse host, R\I score is the median log2(R/I) value representing abundance of the mutant in recovered pool relat PMID:20543849
- SMI1: null, homozygous diploid, competitive growth, growth in BALB/c mouse host, R\I score is the median log2(R/I) value representing abundance of the mutant in recovered pool relat PMID:20543849
- SNF12: null, homozygous diploid, competitive growth, growth in BALB/c mouse host, R\I score is the median log2(R/I) value representing abundance of the mutant in recovered pool relat PMID:20543849
- SNQ2: null, homozygous diploid, competitive growth, growth in BALB/c mouse host, R\I score is the median log2(R/I) value representing abundance of the mutant in recovered pool relat PMID:20543849
- SOD6: null, homozygous diploid, competitive growth, growth in BALB/c mouse host, R\I score is the median log2(R/I) value representing abundance of the mutant in recovered pool relat PMID:20543849
- SOX1: null, homozygous diploid, competitive growth, growth in BALB/c mouse host, R\I score is the median log2(R/I) value representing abundance of the mutant in recovered pool relat PMID:20543849
- SOX2: null, homozygous diploid, competitive growth, growth in BALB/c mouse host, R\I score is the median log2(R/I) value representing abundance of the mutant in recovered pool relat PMID:20543849
- SPR1: null, homozygous diploid, competitive growth, growth in BALB/c mouse host, R\I score is the median log2(R/I) value representing abundance of the mutant in recovered pool relat PMID:20543849
- SPS20: null, homozygous diploid, competitive growth, growth in BALB/c mouse host, R\I score is the median log2(R/I) value representing abundance of the mutant in recovered pool relat PMID:20543849
- SPT8: null, homozygous diploid, competitive growth, growth in BALB/c mouse host, R\I score is the median log2(R/I) value representing abundance of the mutant in recovered pool relat PMID:20543849
- SRD1: null, homozygous diploid, competitive growth, growth in BALB/c mouse host, R\I score is the median log2(R/I) value representing abundance of the mutant in recovered pool relat PMID:20543849
- SSN3: null, homozygous diploid, competitive growth, growth in BALB/c mouse host, R\I score is the median log2(R/I) value representing abundance of the mutant in recovered pool relat PMID:20543849
- SSU1: null, homozygous diploid, competitive growth, growth in BALB/c mouse host, R\I score is the median log2(R/I) value representing abundance of the mutant in recovered pool relat PMID:20543849
- SSU81: null, homozygous diploid, competitive growth, growth in BALB/c mouse host, R\I score is the median log2(R/I) value representing abundance of the mutant in recovered pool relat PMID:20543849
- STE13: null, homozygous diploid, competitive growth, growth in BALB/c mouse host, R\I score is the median log2(R/I) value representing abundance of the mutant in recovered pool relat PMID:20543849
- STE2: null, homozygous diploid, competitive growth, growth in BALB/c mouse host, R\I score is the median log2(R/I) value representing abundance of the mutant in recovered pool relat PMID:20543849
- STE3: null, homozygous diploid, competitive growth, growth in BALB/c mouse host, R\I score is the median log2(R/I) value representing abundance of the mutant in recovered pool relat PMID:20543849
- STT4: null, homozygous diploid, competitive growth, growth in BALB/c mouse host, R\I score is the median log2(R/I) value representing abundance of the mutant in recovered pool relat PMID:20543849
- SWI4: null, homozygous diploid, competitive growth, growth in BALB/c mouse host, R\I score is the median log2(R/I) value representing abundance of the mutant in recovered pool relat PMID:20543849
- TEA1: null, homozygous diploid, competitive growth, growth in BALB/c mouse host, R\I score is the median log2(R/I) value representing abundance of the mutant in recovered pool relat PMID:20543849
- TGL99: null, homozygous diploid, competitive growth, growth in BALB/c mouse host, R\I score is the median log2(R/I) value representing abundance of the mutant in recovered pool relat PMID:20543849
- TIP120: null, homozygous diploid, competitive growth, growth in BALB/c mouse host, R\I score is the median log2(R/I) value representing abundance of the mutant in recovered pool relat PMID:20543849
- TOK1: null, homozygous diploid, competitive growth, growth in BALB/c mouse host, R\I score is the median log2(R/I) value representing abundance of the mutant in recovered pool relat PMID:20543849
- TOS1: null, homozygous diploid, competitive growth, growth in BALB/c mouse host, R\I score is the median log2(R/I) value representing abundance of the mutant in recovered pool relat PMID:20543849
- TRY4: null, homozygous diploid, competitive growth, growth in BALB/c mouse host, R\I score is the median log2(R/I) value representing abundance of the mutant in recovered pool relat PMID:20543849
- TRY5: null, homozygous diploid, competitive growth, growth in BALB/c mouse host, R\I score is the median log2(R/I) value representing abundance of the mutant in recovered pool relat PMID:20543849
- TSC11: null, homozygous diploid, competitive growth, growth in BALB/c mouse host, R\I score is the median log2(R/I) value representing abundance of the mutant in recovered pool relat PMID:20543849
- TVP18: null, homozygous diploid, competitive growth, growth in BALB/c mouse host, R\I score is the median log2(R/I) value representing abundance of the mutant in recovered pool relat PMID:20543849
- TYE7: null, homozygous diploid, competitive growth, growth in BALB/c mouse host, R\I score is the median log2(R/I) value representing abundance of the mutant in recovered pool relat PMID:20543849
- UBC7: null, homozygous diploid, competitive growth, growth in BALB/c mouse host, R\I score is the median log2(R/I) value representing abundance of the mutant in recovered pool relat PMID:20543849
- UBR1: null, homozygous diploid, competitive growth, growth in BALB/c mouse host, R\I score is the median log2(R/I) value representing abundance of the mutant in recovered pool relat PMID:20543849
- UBR2: null, homozygous diploid, competitive growth, growth in BALB/c mouse host, R\I score is the median log2(R/I) value representing abundance of the mutant in recovered pool relat PMID:20543849
- UGA32: null, homozygous diploid, competitive growth, growth in BALB/c mouse host, R\I score is the median log2(R/I) value representing abundance of the mutant in recovered pool relat PMID:20543849
- ULP2: null, homozygous diploid, competitive growth, growth in BALB/c mouse host, R\I score is the median log2(R/I) value representing abundance of the mutant in recovered pool relat PMID:20543849
- VAN1: null, homozygous diploid, competitive growth, growth in BALB/c mouse host, R\I score is the median log2(R/I) value representing abundance of the mutant in recovered pool relat PMID:20543849
- VID27: null, homozygous diploid, competitive growth, growth in BALB/c mouse host, R\I score is the median log2(R/I) value representing abundance of the mutant in recovered pool relat PMID:20543849
- WOR2: null, homozygous diploid, competitive growth, growth in BALB/c mouse host, R\I score is the median log2(R/I) value representing abundance of the mutant in recovered pool relat PMID:20543849
- XOG1: null, homozygous diploid, competitive growth, growth in BALB/c mouse host, R\I score is the median log2(R/I) value representing abundance of the mutant in recovered pool relat PMID:20543849
- YBL053: null, homozygous diploid, competitive growth, growth in BALB/c mouse host, R\I score is the median log2(R/I) value representing abundance of the mutant in recovered pool relat PMID:20543849
- YCP4 (flavodoxin-like fold family protein): null, homozygous diploid, competitive growth, growth in BALB/c mouse host, R\I score is the median log2(R/I) value representing abundance of the mutant in recovered pool relat PMID:20543849
- YEA4: null, homozygous diploid, competitive growth, growth in BALB/c mouse host, R\I score is the median log2(R/I) value representing abundance of the mutant in recovered pool relat PMID:20543849
- YHB1: null, homozygous diploid, competitive growth, growth in BALB/c mouse host, R\I score is the median log2(R/I) value representing abundance of the mutant in recovered pool relat PMID:20543849
- YHB5: null, homozygous diploid, competitive growth, growth in BALB/c mouse host, R\I score is the median log2(R/I) value representing abundance of the mutant in recovered pool relat PMID:20543849
- YOX1: null, homozygous diploid, competitive growth, growth in BALB/c mouse host, R\I score is the median log2(R/I) value representing abundance of the mutant in recovered pool relat PMID:20543849
- YPS7: null, homozygous diploid, competitive growth, growth in BALB/c mouse host, R\I score is the median log2(R/I) value representing abundance of the mutant in recovered pool relat PMID:20543849
- YPT7: null, homozygous diploid, competitive growth, growth in BALB/c mouse host, R\I score is the median log2(R/I) value representing abundance of the mutant in recovered pool relat PMID:20543849
- YPT72: null, homozygous diploid, competitive growth, growth in BALB/c mouse host, R\I score is the median log2(R/I) value representing abundance of the mutant in recovered pool relat PMID:20543849
- YWP1: null, homozygous diploid, competitive growth, growth in BALB/c mouse host, R\I score is the median log2(R/I) value representing abundance of the mutant in recovered pool relat PMID:20543849
- ZCF1: null, homozygous diploid, competitive growth, growth in BALB/c mouse host, R\I score is the median log2(R/I) value representing abundance of the mutant in recovered pool relat PMID:20543849
- ZCF15: null, homozygous diploid, competitive growth, growth in BALB/c mouse host, R\I score is the median log2(R/I) value representing abundance of the mutant in recovered pool relat PMID:20543849
- ZCF2: null, homozygous diploid, competitive growth, growth in BALB/c mouse host, R\I score is the median log2(R/I) value representing abundance of the mutant in recovered pool relat PMID:20543849
- ZCF22: null, homozygous diploid, competitive growth, growth in BALB/c mouse host, R\I score is the median log2(R/I) value representing abundance of the mutant in recovered pool relat PMID:20543849
- ZCF24 (Zcf24p): null, homozygous diploid, competitive growth, growth in BALB/c mouse host, R\I score is the median log2(R/I) value representing abundance of the mutant in recovered pool relat PMID:20543849
- ZCF26: null, homozygous diploid, competitive growth, growth in BALB/c mouse host, R\I score is the median log2(R/I) value representing abundance of the mutant in recovered pool relat PMID:20543849
- ZCF27: null, homozygous diploid, competitive growth, growth in BALB/c mouse host, R\I score is the median log2(R/I) value representing abundance of the mutant in recovered pool relat PMID:20543849
- ZCF30: null, homozygous diploid, competitive growth, growth in BALB/c mouse host, R\I score is the median log2(R/I) value representing abundance of the mutant in recovered pool relat PMID:20543849
- ZCF32: null, homozygous diploid, competitive growth, growth in BALB/c mouse host, R\I score is the median log2(R/I) value representing abundance of the mutant in recovered pool relat PMID:20543849
- ZCF6: null, homozygous diploid, competitive growth, growth in BALB/c mouse host, R\I score is the median log2(R/I) value representing abundance of the mutant in recovered pool relat PMID:20543849
- ZCF8: null, homozygous diploid, competitive growth, growth in BALB/c mouse host, R\I score is the median log2(R/I) value representing abundance of the mutant in recovered pool relat PMID:20543849
- ZNC1: null, homozygous diploid, competitive growth, growth in BALB/c mouse host, R\I score is the median log2(R/I) value representing abundance of the mutant in recovered pool relat PMID:20543849
- ZRC1: null, homozygous diploid, competitive growth, growth in BALB/c mouse host, R\I score is the median log2(R/I) value representing abundance of the mutant in recovered pool relat PMID:20543849
- ZRT101: null, homozygous diploid, competitive growth, growth in BALB/c mouse host, R\I score is the median log2(R/I) value representing abundance of the mutant in recovered pool relat PMID:20543849
- ZSF1: null, homozygous diploid, competitive growth, growth in BALB/c mouse host, R\I score is the median log2(R/I) value representing abundance of the mutant in recovered pool relat PMID:20543849
